# ZSCAN18

Organism: Homo sapiens
Source: miEAA, miRTarBase mature

microRNAs (2):
hsa-miR-744-5p hsa-miR-92b-3p
